AP1S2 (Homo sapiens): relations recorded in MSigDB transcription factor motif sets

AP1S2 has its expression controlled by ARNT; ATF2; ATP12A; CDC5L; CDX2; CEBPA; CEBPB; E2F1; ELK1; ESRRA; FOXA1; FOXO4; HLF; HOXA4; LEF1; LMO2; MAX; MAZ; MYC; MYOD1; NFIL3; ONECUT1; PAX4; PITX2; POU2F1.
AP1S2 has its expression controlled by POU3F2; RELA; REPIN1; RUNX1; SOX9; SP1; STAT3; TCF3; TFDP1; VSX1; ZEB1; ZIC1.